HighR HigC v LowC
Homo sapiens, Enrichr library Enrichr Users Contributed Lists 2020

Set type: gene lists contributed by users
Resource: https://maayanlab.cloud/Enrichr

Genes (421):
AADAC AADACL2 ABCA8 ABCG2 ABO ACER1 ADAM23 ADAM6 ADAMTS18 ADAMTSL5 ADCYAP1 ADH1A ADH1B ADH1C ADH7 AIF1L AJAP1 AKR1B10 AKR1B15 AKR1C1 AKR1C2 AKR1C3 AKR1C4 ALDH1A1 ALDH3A1
ALOX12B ALOX15B ALPG ALPI ALPP ANXA1 APC2 AQP5 ARG1 ATF3 ATG9B ATP10B ATP13A4 ATP13A5 ATP6V0A4 AZGP1 BCAT1 BCL2L15 BCO2 BDNF BEST2 BLK BMP3 BNIPL BSPRY
C2CD4B CACNB4 CAPNS2 CASP4 CASP5 CCDC3 CCL19 CCND2 CCR7 CD19 CD79A CD79B CDHR1 CDKN2A CDKN2B CEACAM1 CEACAM21 CEACAM5 CEACAM6 CEACAM7 CELSR3 CES1 CES1P1 CHL1 CHST9
CLCA3P CLCA4 CLDN17 CLEC2L CNFN CNTNAP2 COCH COL6A6 CPA3 CPXM2 CR1 CR1L CRABP1 CRCT1 CRISP3 CRLF1 CRNN CSMD1 CSTA CTSG CWH43 CXCL14 CXCL17 CYP2C18 CYP2E1
CYP2W1 CYP4B1 CYYR1 DACH1 DAPL1 DCAF4 DCAF4L1 DCAF4L2 DEFB1 DEFB103A DEFB103B DERL3 DHRS9 DMBT1 DNASE1L3 DSC1 DSG1 DSG4 DUOX2 DUSP1 EBF3 EDAR EDN1 EFNB3 EFR3B
EGFL8 ELAVL2 ELF5 ELOVL7 EMCN ENDOU EPGN FABP5 FABP5P3 FAM162B FAM25A FAM25C FAM25G FAM3B FAM3D FBN2 FBXW10 FBXW10B FCRL3 FCRL5 FCRLA FER1L4 FETUB FGF12 FGF13
FLT3 FMO2 FOLH1 FOLH1B FOLR1 FOS FOSB FOXA1 FOXP2 GABRB3 GABRP GATA4 GCNT2 GCOM1 GDPD2 GDPD3 GLB1L2 GLI1 GPC3 GPR37 GSTA1 GSTA2 GSTA3 GSTA5 GSTM2
GSTM3 GSTM4 GSTT1 GUCY2C GZMM HBA1 HBA2 HBB HBD HDC HES5 HLF HOPX HP HPR HRNR HTR2B HTR3A IGFBP2 IL18 IL33 IRF4 KALRN KCNH1 KLHDC7A
KLK10 KLK11 KLK12 KLK13 KLK14 KLK5 KLK7 KLK8 KRT1 KRT13 KRT2 KRT23 KRT24 KRT4 KRT76 KRT78 KRT79 KRT84 KRTDAP LAMA1 LBP LCE1B LCE1C LCE1E LCE1F
LDHB LGALS2 LPAR6 LRRC4 LTF LY6G6C LYNX1 LYNX1-SLURP2 LYPD2 LYZ MAB21L1 MACROD2 MAL MASP1 MAT1A MEGF10 MEOX1 MGST1 MKX MMP3 MMRN1 MOXD1 MPP4 MPPED1 MPZL2
MRAP2 MS4A1 MS4A2 MUC15 MUC21 MUC4 MUC5B MYH11 MYL4 MYZAP NCCRP1 NELL1 NKX2-5 NOVA1 NR4A1 NR4A3 NRCAM NTF3 OCLN ONECUT2 OSR2 OTOP2 OTOP3 P2RX1 P2RY1
PALM PBX1 PIP5K1B PLA2G2A PLA2G4A PLA2G4E PLAC8 PLBD1 PLP1 PNOC PNPLA1 POLR2M PPARG PRAP1 PRB1 PRB2 PRB3 PRB4 PRH1 PRH2 PRND PRR15L PRSS1 PRSS12 PRSS2
PRSS27 PRSS3 PRSS3P2 PSG1 PSG3 PSG4 PSG6 PSG7 PSG8 PSG9 PTGDS PTGS2 PTPRT QPRT RBM20 RDH12 REEP1 RGS6 RNF183 RNF222 ROBO2 RPTN SAMD12 SASH1 SCEL
SCGB3A1 SCIN SCN9A SCNN1A SCUBE3 SELE SELP SERPINB11 SERPINB13 SERPINB2 SFRP1 SH2D1B SH3BGRL2 SLC13A4 SLC24A3 SLC27A2 SLC47A1 SLC47A2 SLC4A11 SLC6A14 SLC6A20 SLC6A4 SLC7A11 SLC9A3 SLC9A4
SLURP1 SNX31 SOX10 SOX2 SOX21 SOX5 SPINK5 SPINK7 SPOCK3 SPRR1A SPRR2A SPRR2B SPRR2D SPRR2E SPRR2F SPRR2G SPRR3 SPRR4 ST6GALNAC1 STAP1 STEAP4 STXBP6 SYTL5 TACR1 TCL1A
TERT TEX101 TF TGFBR3 TGM1 TGM3 TMEM139 TMEM217 TMEM217B TMEM45B TMPRSS11A TMPRSS11B TMPRSS11D TMPRSS2 TNFRSF17 TPRG1 TPSAB1 TPSB2 TREM2 TREML1 TRHDE TRIM58 TRPM6 TUSC3 UGT1A1
UGT1A10 UGT1A6 UGT1A7 UGT1A8 UGT1A9 ULBP1 ULBP2 ULBP3 UPK1A UPK1B VGLL1 VSIG10L VSIG8 WFDC12 WNK4 XIST XK ZFHX4 ZNF790 ZNF880 ZSCAN18

Up-regulated or higher (406):
PSG6, CREG2, MYO7B, SHCBP1, ST8SIA1, ANLN, NDUFV1, RHOD, RAC2, EPHA10, MAGEA9, KIF26B, PRB1, MAGEA3, LRAT, DMRTA2, CFAP263, NPTXR, LCE1E, KY, TMEM63C, SEC14L4, HOXC8, GRM4, PRB2,
DHCR7, FIGN, ROS1, CKS1B, REPS2, TRIM46, CLDN10, TNIK, ICAM5, LHB, ROR1, HOXA11, XIRP2, HOXB6, MT2A, CPT1A, MAP7D2, HIVEP3, PSG8, NAGS, UHRF1, HHIPL2, RUNX3, PSG7, MAMDC2,
PRH2, HTR7, B4GALNT1, GNGT1, RIMS2, POPDC3, TMEM134, HMGA2, INPP4B, DTL, KCNMA1, GPHRB, KCNG1, CHRNA9, ZYG11A, TINAGL1, NPB, KRT19, CCDC68, COMP, LAMB3, MAGEA8, TNC, SOX9, BTNL9,
CGB8, NLGN4Y, FADD, EIF1AX, KCNN4, EGLN3, SFTPA1, IL31RA, PGF, PEG10, EPOR, HOXB13, ALDOC, CEACAM5, HOXC5, TMSB4X, CTF1, CDK2AP2, IGFL4, LAMC2, SLC13A5, CGB1, CNGB1, NRAP, TDRKH,
NPBWR1, PDE11A, SHANK2, MCM7, CNNM1, CDKL2, HHIPL1, LRP5, NKX3-1, CDCA5, HPDL, LRRN4, KLC2, HTR2C, CEACAM6, CGB7, GABRR1, CNTNAP3B, HOXB7, AXL, ITGA5, XDH, RHEBL1, SP8, VWDE,
SSPN, BHLHE41, SYT7, AMTN, CAMK2N1, NAV2, MYBPH, TGFBI, ALDH1A3, AREG, FAM131C, CEACAM21, LCE1B, SSH3, MMP7, COL28A1, DHRS2, WDR54, PADI3, GRIN2A, SYT14, SFTPA2, PFKFB4, STAC, MGAT5B,
LY75-CD302, CORO2B, SERPINA3, CAMK2A, MRPL21, E2F7, SCNN1G, KDM5D, LAMA3, GPHRA, EDN2, SERPINE1, ADRA2C, EN2, CDC42EP3, PACS1, SLC7A4, KREMEN2, HOXC6, DRD5, PODXL2, BMPER, CCND1, RPL39L, LARP6,
ATP8A2, PTPRR, GJA3, C1QL1, ISLR2, HSF2BP, SPOCD1, SPOCK1, SFTPD, KDM2A, FOXC2, YBX2, STEAP2, PRPH, SLC6A17, RTN4R, CEACAM1, STK31, ADRA1B, HOXA10, NLGN4X, TMEM200B, RPS4X, ALDH3B1, SERPINB7,
LCE1C, RAD51, HDAC9, TFPI2, PRB4, ITGB6, CGB3, IGHMBP2, CEACAM7, ZCWPW1, ANO1, DKK1, B4GALNT2, PNCK, SPATA17, DNAH14, ZFP42, HOXA6, IRX6, LY75, PRB3, PSG4, ROBO3, LMX1B, EIF1AY,
KRTCAP3, PAPPA, DMC1, ATP6V1B1, MAPK12, EPHB2, ABTB2, TCEA2, HOXA13, POLD4, SLC5A12, IGFL3, DAGLA, ACY3, SLFN13, GPR39, CIMAP1C, FHOD3, CORO1B, BEGAIN, AFF2, LRRC49, ENO2, LEMD1, PRLR,
NGEF, TCAM1P, FGF19, CNTFR, WNT10B, CA9, MYBPC1, ALDH3B2, GABRQ, RP1L1, MYH3, MPV17L, PRKY, PTH2R, PPP1CA, ANKRD1, EPHX3, AHNAK2, FOLR2, BTC, DDX3Y, PCBP3, FOLR3, GRIN2D, MAGEA9B,
WNT3A, MT1X, PRIMA1, PPFIA1, CGB5, CNTNAP3, RHBDL1, ATF7IP2, OPN3, GAL, ASTN2, SULT1E1, NUF2, COL22A1, KLHDC7B, COL4A5, PSAPL1, LTBP2, DNAH17, TLN2, RASD2, TRIM63, FAT1, RASGRF1, PITPNM1,
CCDC8, RIN1, STRA6, UTY, KLHDC9, PCOLCE2, RAD9A, TK1, CHRNB4, NOS2, RCOR2, RPS6KB2, PRKX, PMEPA1, SEC14L2, CHRFAM7A, NODAL, FBXO2, CLDN18, PSG3, EN1, BRMS1, MCM2, MAGEA6, GPR158,
RBM11, SFTPB, CRB2, CHKA, HOXA7, NADSYN1, PANX2, IGFL2, NDUFS8, PRR11, ABCA3, NMNAT2, THSD4, HOXA4, PSG1, ZIC1, MCOLN3, PKMYT1, CHST11, ANKRD13D, FCHO1, CTTN, HOXB9, MYBL2, INHBA,
PON3, CLGN, PPP1R14C, NGB, KIF4A, NUDT8, CHRNA7, COL11A1, SLC29A2, ELFN2, DMBX1, TCHH, DPP3, AIP, CIT, SULT4A1, ADAMTS20, LIPK, BIK, ADAP1, PSG9, RASGEF1A, LMLN, RTN4RL1, MAGEA10,
UNC93B1, CNTNAP3C, KIF4B, TPCN2, THEM4, TOX2, GABRA3, SH3KBP1, TDRD5, PRH1, PAQR4, MAGEA4, MUC2, DIAPH3, CDCA7, MESP2, LEFTY1, GSTP1, USP9Y, ZNF365, PLOD2, CGB2, FOXL1, DGKG, SLFN11,
MAGEA11, FLRT2, SMOC1, BSCL2, EGFR, ASB2
